nasopharyngeal disease
Danio rerio, Alliance of Genome Resources disease annotations

Pathological processes involving the NASOPHARYNX.

Identifier: DOID:9561
Synonyms: Diseases of Nasopharynx; nasopharyngeal diseases; Nasopharynx Disease; Nasopharynx Diseases
Parent terms: is a Pharyngeal Diseases; is a upper respiratory tract disease
Child terms with annotated genes: nasopharyngitis (1); Nasopharyngeal Neoplasms (79)
Evidence codes: IEA electronic annotation

Associated genes (3):
- ccnd1 (cyclin D1): implicated via orthology, IEA based on CCND1 (Hsa)
- ctps1a (CTP synthase 1a): marker via orthology, IEA based on CTPS1 (Hsa)
- ctps1b (CTP synthase 1b): marker via orthology, IEA based on CTPS1 (Hsa)

Further genes annotated to more specific terms (80):
arid1aa, arid1ab, atm, atr, bcl2a, bcl2b, calr, calr3a, ccnd2a, ccnd2b, chrna5, clptm1l, csf1ra, csf1rb, cxcr4a, cxcr4b, cyp2y3, dab2ipa, dab2ipb, ddr2a, ddr2b, dre-mir-132-1, efnb2a, efnb2b, erbb3a,
erbb3b, ezh2, fgfr4, flt1, fosl2, fosl2l, fubp1, gpx1a, gpx1b, grin2aa, grin2ab, gstm.1, gstm.2, jak2a, jak2b, kdr, kmt2ca, kmt2cb, map2k4a, map2k4b, mapk14a, mapk14b, mir196a-1, mir196c, mst1ra,
mst1rb, muc5d, nos2a, nos2b, ppiaa, ppiab, ppifa, ptch1, rac1a, rac1b, rad52, si:zfos-411a11.2, snrpd1, snrpe, snrpf, snrpg, spen, src, stat3, tert, tet2, tnfaip3, tp53, trpa1a, trpa1b,
vegfaa, vegfab, wrap53, xpc, xrcc1
